Organism: Sus scrofa
Source: Gene Ontology annotations
Aspect: molecular function
Evidence codes: IBA biological aspect of ancestor; IEA electronic annotation

Genes annotated directly (1):
- REV1 (REV1 DNA directed polymerase): enables, IBA; IEA

GO term: deoxycytidyl transferase activity
Catalysis of the insertion of a dCMP residue opposite a template abasic site in DNA.
Identifier: GO:0017125
Parent terms: is a nucleotidyltransferase activity
